Disease: spinal muscular atrophy
Species: Homo sapiens
Database: Rat Genome Database disease ontology annotations
Description: A motor neuron disease that is a degenerative neuromuscular disease characterized by lower motor neuron degeneration associated with progressive muscle weakness and atrophy.
Identifier: DOID:12377
Synonyms: adult onset spinal muscular atrophy; bulbospinal neuronopathy; distal spinal muscular atrophy; hereditary motor neuronopathies; hereditary motor neuronopathy; myelopathic muscular atrophy
Parent terms: is a motor neuron disease; is a spinal cord disease
Child terms with annotated genes: adult spinal muscular atrophy (1); childhood spinal muscular atrophy (11); Kennedy's disease (2); spinal muscular atrophy with lower extremity predominant (4); spinal muscular atrophy, Jokela type (1); autosomal dominant adult-onset proximal spinal muscular atrophy (1); X-linked distal spinal muscular atrophy 3 (1); autosomal recessive distal hereditary motor neuronopathy (11); autosomal dominant distal hereditary motor neuronopathy (25); neurogenic scapuloperoneal syndrome Kaeser type (1); scapuloperoneal spinal muscular atrophy (1); X-linked spinal muscular atrophy 2 (2); progressive muscular atrophy (2); Spinal Muscular Atrophy, Infantile, James Type (2); Camptocormia (3); Spinal Muscular Atrophy, Facioscapulohumeral Type (1); Progressive Encephalopathy with Amyotrophy and Optic Atrophy (1)
Evidence codes: EXP inferred from experiment; IAGP association of genotype and phenotype; IDA direct assay; ISO sequence orthology

Genes annotated directly (36):
- HDAC4 (histone deacetylase 4): ISO PMID:22798624
- GARS1 (glycyl-tRNA synthetase 1): IAGP from ClinVar; IAGP from ClinVar PMID:12690580; IAGP from ClinVar PMID:17101916; 5 more
- BICD2 (BICD cargo adaptor 2): IAGP from ClinVar PMID:23664116
- HSPB1 (heat shock protein family B (small) member 1): IAGP from ClinVar PMID:18344398
- MARS1 (methionyl-tRNA synthetase 1): IAGP from ClinVar PMID:28492532
- DPP6 (dipeptidyl peptidase like 6): susceptibility, IAGP PMID:19332697
- SV2A (synaptic vesicle glycoprotein 2A): ISO PMID:28173138
- SV2B (synaptic vesicle glycoprotein 2B): ISO PMID:28173138
- VAPB (VAMP associated protein B and C): IAGP from ClinVar | onset, IAGP PMID:15372378
- SLC5A7 (solute carrier family 5 member 7): IAGP from ClinVar PMID:28492532
- SYT13 (synaptotagmin 13): treatment, ISO PMID:32065260
- SUCLA2 (succinate-CoA ligase ADP-forming subunit beta): IAGP from ClinVar PMID:25741868
- SMN1 (survival of motor neuron 1, telomeric): EXP from CTD PMID:15862279; IAGP from ClinVar; IAGP from ClinVar PMID:10679938; 9 more
- PRX (periaxin): IAGP from ClinVar; IAGP from ClinVar PMID:28492532
- SYT2 (synaptotagmin 2): ISO PMID:28173138
- DYNC1H1 (dynein cytoplasmic 1 heavy chain 1): IAGP from ClinVar; IAGP from ClinVar PMID:25512093; IAGP from ClinVar PMID:25741868; 1 more
- SOD1 (superoxide dismutase 1): IAGP from ClinVar PMID:25741868
- VRK1 (VRK serine/threonine kinase 1): IAGP from ClinVar; IAGP from ClinVar PMID:18414213
- FBXO38 (F-box protein 38): IAGP from ClinVar PMID:28492532
- AR (androgen receptor): IAGP PMID:10400640
- PKN3 (protein kinase N3): IAGP from ClinVar PMID:25741868
- TLL2 (tolloid like 2): IAGP from ClinVar PMID:25741868
- SV2C (synaptic vesicle glycoprotein 2C): ISO PMID:28173138
- HEXB (hexosaminidase subunit beta): IAGP PMID:1720305
- PECAM1 (platelet and endothelial cell adhesion molecule 1): ISO PMID:22153987
- SH3TC2 (SH3 domain and tetratricopeptide repeats 2): IAGP from ClinVar PMID:16199547
- IGHMBP2 (immunoglobulin mu DNA binding protein 2): IAGP from ClinVar; IAGP from ClinVar PMID:14506069; IAGP from ClinVar PMID:14681881; 5 more
- ANKRD1 (ankyrin repeat domain 1): IDA PMID:14516314
- SETX (senataxin): IAGP from ClinVar; IAGP from ClinVar PMID:15106121; IAGP from ClinVar PMID:25741868
- KCNB1 (potassium voltage-gated channel subfamily B member 1): ISO PMID:28504671
- SPTAN1 (spectrin alpha, non-erythrocytic 1): IAGP from ClinVar PMID:25741868
- FIG4 (FIG4 phosphoinositide 5-phosphatase): IAGP from ClinVar PMID:25741868
- TRPV4 (transient receptor potential cation channel subfamily V member 4): EXP from CTD PMID:22187434; IAGP from ClinVar PMID:20037586; IAGP from ClinVar PMID:25741868; 1 more
- AARS1 (alanyl-tRNA synthetase 1): IAGP from ClinVar PMID:28492532
- ERCC8 (ERCC excision repair 8, CSA ubiquitin ligase complex subunit): IAGP from ClinVar PMID:19894250
- SMN2 (survival of motor neuron 2, centromeric): EXP from CTD PMID:21350916; IAGP from ClinVar PMID:19716110

Genes annotated directly: IAGP from ClinVar (6):
- ETFDH (electron transfer flavoprotein dehydrogenase)
- FBLN5 (fibulin 5)
- FUS (FUS DNA/RNA binding protein)
- HSPB3 (heat shock protein family B (small) member 3)
- LITAF (lipopolysaccharide induced TNF factor)
- TDRKH (tudor and KH domain containing)

Further genes annotated to more specific terms (42):
FHOD3 RRM2B WARS1 PLEKHG5 ASAH1 BAG3 GDNF RYR3 VWA1 COQ7 MTM1 MPZ LOC126805598 SIGMAR1 CHCHD10 REEP1 UBA1 ATP7A HSPB8 TBCE DES MT-ND6 SLIT1 TRIP4 MORC2
DCTN1 TIA1 NEFL SORD DNAJB2 ARPP21 SEC24A RTN2 ASCC1 ZC4H2 EMILIN1 SCN11A GDF3 BSCL2 PNPO POLG VPS54
